# immunodeficiency 36

Organism: Xenopus tropicalis
Source: Alliance of Genome Resources disease annotations
Evidence codes: IEA electronic annotation

A combined T cell and B cell immunodeficiency characterized by infantile or childhood onset of recurrent bacterial respiratory tract infections, lymphoproliferation, variable antibody deficiency (sometimes with hyper IgM), chronic viral infection (EBV, CMV), and autoimmunity that has material basis in heterozygous mutation in the PIK3R1 gene on chromosome 5q13.

Associated genes (1):
- pik3r1 (phosphoinositide-3-kinase regulatory subunit 1): implicated via orthology, IEA based on PIK3R1 (Hsa)

Identifier: DOID:0111949
Synonyms: activated phosphoinositide 3-kinase delta syndrome 2; activated PI3K-delta syndrome 2; APDS2; IMD36; immunodeficiency-36 with lymphoproliferation
Parent terms: is a autosomal dominant disease; is a combined T cell and B cell immunodeficiency
